adult locomotory behavior
Sus scrofa, Gene Ontology annotations

Locomotory behavior in a fully developed and mature organism.

Identifier: GO:0008344
Synonyms: adult locomotory behaviour
Parent terms: is a locomotory behavior; is a adult behavior
Child terms with annotated genes: adult walking behavior (1)
Aspect: biological process
Evidence codes: IBA biological aspect of ancestor; IEA electronic annotation; ISS sequence or structural similarity

Genes annotated directly (3):
- DMRT3 (doublesex and mab-3 related transcription factor 3): involved in, IBA; IEA
- BTBD9 (BTB domain containing 9): involved in, IBA; IEA
- APP (amyloid beta precursor protein): involved in, ISS

Genes annotated directly: involved in, IEA (11):
- DMRTA1 (DMRT like family A1)
- SEZ6L2 (seizure related 6 homolog like 2)
- DMRTA2 (DMRT like family A2)
- INPP5F (inositol polyphosphate-5-phosphatase F)
- EN1 (engrailed homeobox 1)
- DMRTC2 (DMRT like family C2)
- DMRT1 (doublesex and mab-3 related transcription factor 1)
- PUM1 (pumilio RNA binding family member 1)
- DMRT2 (doublesex and mab-3 related transcription factor 2)
- SEZ6L (seizure related 6 homolog like)
- PAFAH1B1 (platelet activating factor acetylhydrolase 1b regulatory subunit 1)

Further genes annotated to more specific terms (1):
ARRB2
